Phenotype: resistance to chemicals: decreased (tenovin-6)
Species: Saccharomyces cerevisiae S288C
Database: Saccharomyces Genome Database phenotype annotations
Parent terms: is a resistance to chemicals: decreased

Genes whose perturbation gives this phenotype (16):
- SHE10 (She10p): null, heterozygous diploid, systematic mutation set PMID:18455128
- RPL28 (60S ribosomal protein uL15 RPL28): null, heterozygous diploid, systematic mutation set PMID:18455128
- PUF6 (Puf6p): null, heterozygous diploid, systematic mutation set PMID:18455128
- YNL170W: null, heterozygous diploid, systematic mutation set, authors note overlap with adjacent ORF PSD1 PMID:18455128
- URA8 (CTP synthase URA8): null, heterozygous diploid, systematic mutation set PMID:18455128
- DNF1 (aminophospholipid-translocating P4-type ATPase DNF1): null, heterozygous diploid, systematic mutation set PMID:18455128
- ISW1 (chromatin-remodeling ATPase ISW1): null, heterozygous diploid, systematic mutation set PMID:18455128
- SSL1 (TFIIH/NER complex subunit SSL1): null, heterozygous diploid, systematic mutation set PMID:18455128
- NSE4 (Smc5-Smc6 complex subunit NSE4): null, heterozygous diploid, systematic mutation set PMID:18455128
- ATM1 (ATP-binding cassette Fe/S cluster precursor transporter ATM1): null, heterozygous diploid, systematic mutation set PMID:18455128
- MDJ2 (Mdj2p): null, heterozygous diploid, systematic mutation set PMID:18455128
- YOR008C-A (uncharacterized protein): null, heterozygous diploid, systematic mutation set PMID:18455128
- ESC2 (Esc2p): null, heterozygous diploid, systematic mutation set PMID:18455128
- YDL041W: null, heterozygous diploid, systematic mutation set, authors note overlap with adjacent ORF SIR2 PMID:18455128
- VCX1 (Vcx1p): null, heterozygous diploid, systematic mutation set PMID:18455128
- BDF2 (Bdf2p): null, heterozygous diploid, systematic mutation set PMID:18455128
